CTCF small intestine mm9
Mus musculus, Enrichr library ENCODE TF ChIP-seq 2015

Set type: target genes near binding peaks of a transcription factor in ChIP experiments
Resource: http://genome.ucsc.edu/ENCODE/downloads.html

Genes (2000):
1110002L01Rik, 1110019D14Rik, 1500015A07Rik, 1700003G18Rik, 1700020M21Rik, 1700034H15Rik, 1700045H11Rik, 1700051A21Rik, 1700084E18Rik, 1700088E04Rik, 1700123M08Rik, 1810062G17Rik, 2010204K13Rik, 2210016L21Rik, 2300009A05Rik, 2310015A10Rik, 2310022A10Rik, 2310057M21Rik, 2310069B03Rik, 2410004B18Rik, 2410124H12Rik, 2510009E07Rik, 2610005L07Rik, 2810001G20Rik, 2810002D19Rik,
2810025M15Rik, 2810029C07Rik, 2810403D21Rik, 2900005J15Rik, 2900076A07Rik, 3110009E18Rik, 4632415L05Rik, 4930405A21Rik, 4930465K10Rik, 4930473A02Rik, 4930556M19Rik, 4930570G19Rik, 4930577N17Rik, 4930579K19Rik, 4930599N23Rik, 4933412E12Rik, 5430405H02Rik, 9330133O14Rik, 9330151L19Rik, A330035P11Rik, A730056A06Rik, A830018L16Rik, A830052D11Rik, AA387883, Aaas,
Aars2, Abca14, Abcb4, Abcb9, Abcc1, Abcd3, Abcd4, Abcf1, Abhd10, Abhd12, Abhd13, Abhd14b, Abhd17b, Abhd2, Abi1, Abl2, Ablim3, Abtb1, Acadvl, Acap3, Accs, Acer2, Acer3, Ackr3, Acly,
Aco2, Acot2, Acot9, Acox1, Acsl3, Acss3, Actb, Actr8, Adam17, Adamtsl4, Adamtsl5, Adap1, Adck5, Add2, Adh5, Adprm, Adprs, Afap1, Afap1l2, Afg3l2, Agfg1, Agl, AI597479, AI661453, Aip,
Aire, Ak8, Akain1, Akap13, Akap19, Akirin1, Aldh2, Aldh3a2, Aldh5a1, Aldh7a1, Alg12, Alg3, Alg5, Alkbh2, Alkbh3, Mak, Alyref2, Amdhd1, Amdhd2, Amfr, Anapc7, Angel1, Ankle1, Ankrd35, Ankrd46,
Ankrd52, Ankrd60, Ano2, Ano5, Anp32b, Anxa5, Aox3, Ap1m2, Ap2b1, Ap3b1, Ap4e1, Ap4s1, Apba2, Apbb2, Apc, Apcdd1, Api5, App, Aqp1, Aqr, Arfgef3, Arfrp1, Arhgap29, Arhgap39, Arhgdia,
Arhgef37, Arid1b, Ark2n, Arl15, Arl2, Arl4c, Arl8b, Armc5, Armcx1, Armh3, Arpc1a, Arpc3, Arpc5l, Arrb1, Arrb2, Artn, Asb6, Ascc3, Asf1a, Asph, Aspm, Aspscr1, Ass1, Asxl2, Atad2,
Atad2b, Atcay, Atg2a, Atg2b, Atmin, Atp1b1, Atp2a2, Atp2b1, Atp5f1c, Atp5me, Atp5mj, Atp6v0b, Atp6v0c, Atp6v0c-ps2, Atp6v1g2, Atpaf2, Atxn7l1, Auh, Aup1, AW209491, Axin1, Axin2, B230219D22Rik, B3gat2, B3glct,
B3GNT1, B4galnt1, B4galt3, B4galt4, B4galt6, Babam2, Bace2, Bag3, Bak1, Batf, Batf3, Bax, Baz2a, Bbip1, Bbof1, Bbs12, BC003331, BC004004, BC020402, BC022687, BC026585, BC037032, BC068157, Bcam, Bcl2l1,
Bcl9, Bcs1l, Bend6, Bhlhe41, Bicdl2, Bid, Birc6, Bivm, Bloc1s5, Bltp3b, Bod1l, Bola3, Boll, Braf, Brd10, Brd4, Brinp2, Brip1, Brms1l, Bspry, Btbd3, Btbd6, Btbd8, Btc, Btg2,
Bzw2, C130074G19Rik, C1qbp, C1ql3, C2cd5, C330018D20Rik, C920021L13Rik, C9orf72, Ca12, Ca13, Cab39, Cab39l, Cachd1, Cacul1, Cad, Cahm, Calb2, Calm2, Camk2d, Camkmt, Camp, Canx, Capn7, Capza1, Carf,
Carinh, Carm1, Cask, Casz1, Cat, Cbll1, Ccar2, Ccbe1, Ccdc106, Ccdc107, Ccdc122, Ccdc124, Ccdc126, Ccdc127, Ccdc148, Ccdc181, Ccdc25, Ccdc40, Ccdc6, Ccdc85a, Ccdc90b, Ccdc92, Ccdc9b, Ccn1, Ccnf,
Ccnl2, Ccnt1, Ccpg1, Cdan1, Cdc14a, Cdc16, Cdc25b, Cdc7, Cdca4, Cdh11, Cdh22, Cdk2, Cdk5rap1, Cdkl5, Cdkn2aip, Cds1, Cebpa, Celf1, Celf5, Celf6, Cenatac, Cenps, Cenpt, Cep112, Cep131,
Cep19, Cep68, Cept1, Cetn4, Cfdp1, Cfl1, Cflar, Cftr, Cgref1, Chaserr, Chchd6, Chd1l, Chd9, Chka, Chmp1b2, Chmp3, Chmp6, Chpf2, Chrna7, Chst3, Chst8, Chsy3, Chtop, Ciao3, Ciapin1,
Cic, Cimip5, Ciz1, CK137956, Cklf, Clasrp, Clcn3, Clcn4, Cldn1, Clhc1, Clic1, Clint1, Clk2, Clk4, Clpsl2, Clu, Cmtm6, Cmtm8, Cnih1, Cnot1, Cnot10, Coa4, Cobll1, Cog2, Coil,
Col16a1, Col27a1, Col6a2, Commd1, Commd2, Comt, Copb1, Coprs, Cops5, Cops8, Copz1, Coq10b, Coq9, Cotl1, Cox10, Cox11, Cox5b, Coxfa4l3, Cpe, Cpeb2, Cpne1, Cpne3, Cpsf1, Cpsf6, Cpt2,
Cradd, Crbn, Creb1, Crebzf, Creg1, Crkl, Crls1, Cryba2, Cryz, Cse1l, Csnk2a2, Csrnp2, Cst3, Cstf3, Ctbs, Ctsa, Ctsl, Ctxnd1, Cuedc1, Cul5, Cuta, Cux1, Cxadr, Cxxc1, Cyb561d1,
Cyb5r4, Cyc1, Cyp2r1, Cyp51, Cytip, Cyth3, D030047H15Rik, D130043K22Rik, D330050G23Rik, D430019H16Rik, D5Ertd579e, D5Ertd605e, Dand5, Dapk1, Dapk2, Daxx, Dazap2, Dbi, Dbil5, Dbt, Dcaf10, Dcaf12, Dcaf8, Dchs1, Dcp1a,
Dctn2, Ddhd1, Ddr1, Ddx18, Ddx21, Ddx46, Ddx47, Ddx5, Ddx51, Ddx52, Def6, Cr2, Dennd10, Dennd1a, Dennd4c, Deptor, Dgat1, Dgcr6, Dgcr8, Dhfr, Dhrs13, Dhrs4, Dhrs7, Dhx16, Dhx32,
Dhx33, Dip2b, Diras2, Dlat, Dmac2, Dnai1, Dnajb3, Dnajb4, Dnajc1, Dnajc11, Dnajc16, Dnajc18, Dnajc9, Dnlz, Dnm1, Dnpep, Dnph1, Dock9, Dok4, Donson, Dop1a, Dot1l, Dph3, Dph7, Dpp3,
Drap1, Drc2, Drd1, Drosha, Dsel, Dstyk, Dtd1, Dus1l, Dusp12, Dusp28, Dusp4, Dut, Dvl1, Dync1li2, Dzip3, E130018N17Rik, E230016M11Rik, E530011L22Rik, Ech1, Echdc2, Ect2l, Eda, Edar, Edaradd, Eef1akmt1,
Eef1e1, Eef2k, Eef2kmt, Eeig1, Eeig2, Efhd2, Efr3a, Ehd1, Ehd2, Eid2b, Eif1, Eif1a, Eif2b4, Eif3g, Eif4a1, Eif4a2, Eif4b, Eif4e2, Eif4g2, Eif4h, Eif5b, Elac1, Elavl4, Elmo1, Elmo2,
Elovl1, Elovl7, Elp4, Emg1, Eml3, Enc1, Endov, Enoph1, Entpd6, Eogt, Ep300, Epas1, Epb41l4aos, Epc1, Epm2a, Epn2, Epn3, Eps8, Eps8l2, Ercc6l, Ercc8, Erfe, Erlec1, Ermp1, Ero1b,
Esam, Esco1, Esyt1, Esyt2, Etaa1, Ewsr1, Exd2, Exoc6, Exog, Exosc6, Exosc8, Exosc9, Ext2, Extl3, Eya2, F2rl1, F730043M19Rik, Fabp5, Fads2, Faf2, Fam107b, Fam124a, Fam131b, Fam133b, Fam149b,
Fam168a, Fam171a1, Fam171a2, Fam174a, Fam187b, Fam199x, Fam20a, Fam220a, Fam229a, Fam234b, Fam241b, Fam43a, Fam76b, Fam78a, Fanca, Fancb, Fank1, Farp1, Faxc, Fbl, Fbln1, Fbxl14, Fbxl2, Fbxl7, Fbxl8,
Fbxo17, Fbxo3, Fbxo34, Fbxo42, Fbxo47, Fbxw11, Fbxw2, Fbxw5, Fbxw8, Fbxw9, Fdx1, Fgd6, Fgfr4, Fgfrl1, Fhip2a, Fhod3, Fignl1, Fitm2, Fkbp3, Fli1, Flii, Flnb, Flot2, Flt3l, Flvcr1,
Fmc1, Fosl2, Foxd2, Foxj1, Foxo1, Foxred2, Fpgt, Fra10ac1, Frat2, Frg1, Frmd6, Fuca1, Fut4, Fuz, Fxn, Fyn, Fyttd1, Fzd3, Fzd4, Fzd7, Gaa, Gabbr1, Gadd45a, Gadd45g, Gadd45gip1,
Galc, Galnt10, Galnt4, Gata3un, Gata5, Gatd3a, Gch1, Gchfr, Gclm, Gcn1, Gcsh, Gde1, Gdi1, Gemin5, Gfer, Gfm1, Gfra1, Ggact, Ggct, Gid4, Gin1, Git2, Gja4, Gjb2, Gle1,
Glrx3, Gltp, Gm10584, Gm12359, Gm12669, Gm13286, Gm15408, Gm16675, Gm16702, Gm16845, Gm18409, Gm20324, Gm20754, Gm2093, Gm3336, Gm38431, Gm4532, Gm5087, Gm5126, Gm5129, Gm527, Gm5464, Gm973, Gm9776, Gm9899,
Gna14, Gnai3, Gnaz, Gnb1, Gnb2, Gng10, Gnpda1, Golga5, Gorasp1, Gorasp2, Gosr1, Got2, Gpatch8, Gpbp1l1, Gpcpd1, Gpr107, Gpr156, Gpr180, Gpsm1, Gramd1a, Grin3a, Grk4, Grk5, Grpel2, Gsg1l,
Gtf2h1, Gtf2h2, Gtf2h3, Guf1, Gulp1, Gusb, Gys1, H13, H1f4, H2az2, Hacd3, Haspin, Hcn1, Hcn3, Hddc3, Hdgf, Hdhd3, Heca, Hectd1, Helq, Hif1a, Hif1an, Hint3, Hip1, Hmx2,
Hnrnpk, Hnrnpl, Hnrnpul1, Cpd, Homer3, Hoxa5, Hoxa6, Hoxd9, Hpcal1, Hps3, Hps6, Hs1bp3, Hs2st1, Hs3st3b1, Hsd17b10, Hsd17b8, Hsd3b7, Hspa12a, Hspa14, Hspb6, Hspe1, Htr1f, Htt, Iba57, Icmt,
Idh3g, Ier3ip1, Ier5l, Iffo1, Ifngr1, Ift38, Ikbkg, Il17ra, Il1rap, Il20ra, Ildr2, Ilf2, Impa1, Inpp5e, Inpp5f, Rif1, Insr, Ints10, Ints12, Ints14, Ints15, Ints3, Ints6l, Iqgap1, Iqgap3,
Irak1, Irak2, Ireb2, Irf2bpl, Irf9, Irx5, Islr2, Ist1, Isx, Isy1, Itch, Itga8, Itga9, Itgav, Itih5, Itsn2, Jak2, Kat6a, Kat7, Katnbl1, Kbtbd2, Kcna3, Kcnd3os, Kcnj10, Kcnj11,
Kcnk13, Kcnk5, Kcnmb4, Kcnn1, Kcnq1, Kctd18, Kctd5, Kctd6, Kdelr1, Kdm2a, Kdm3b, Kdm6a, Kdsr, Khdrbs3, Kif16b, Kif23, Kin, Sco1, Kiz, Klhdc2, Klhl10, Klhl11, Klhl15, Klhl2, Klhl22,
Klhl24, Klhl36, Kmt5c, Kpna3, Kras, Krt4, Krt8, Krt80, Krtcap2, Krtcap3, Kxd1, Lacc1, Lama1, Lamc3, Lamp1, Lars2, Lats1, Lbh, Lbr, Ldlrap1, Lhx1, Lias, Liat1, Limch1, Limk2,
Lims1, Lims2, Tgs1, Lin9, Lmbrd1, Lnx2, Lpar3, Lpin1, Lrmda, Lrp2, Lrp5, Lrrc14, Lrrc36, Lrrc41, Lrrc49, Lrrc8a, Lrrc8d, Lrrk1, Lrwd1, Lsm4, Lss, Luc7l3, Lyrm9, Lyset, Lzic, Maco1,
Macrod1, Madd, Mael, Maml1, Man2a2, Man2b2, Man2c1, Manbal, Map2k2, Map2k3, Map2k5, Map3k2, Map3k20, Map3k4, Map7, Mapk1, Mapk1ip1l, Mapk6, Mapkapk3, Mapt, Marchf3, Mark3, Mars2, Marveld3, Mast1,
Mastl, Matcap2, Matr3, Mau2, Mavs, Mbd4, Mbnl3, Mc1r, Mcl1, Mctp1, Mdm2, Mdp1, Meaf6, Mecr, Med1, Med12, Med15, Med24, Mef2a, Megf9, Meis3, Meltf, Memo1, Men1, Mesd,
Metap1d, Mettl1, Mettl22, Mettl24, Mettl3, Mettl5, Mettl8, Mex3c, Mfhas1, Mfn1, Mgat5b, Micos13, Mideas, Mien1, Mindy3, Mink1, Mios, Mipep, Mir145a, Mir22hg, Mir455, Mir5122, Mir5126, Mir5131, Mir718,
Mir762, Miso1, Mitf, Mix23, Mks1, Mlh3, Mllt11, Mllt3, Mlx, Mlxipl, Mlycd, Mmd, Mmgt2, Mnd1, Mob1a, Mob3b, Mob3c, Mocs2, Mogs, Mok, Mpdu1, Mpzl1, Mpzl3, Mreg, Mrm1,
Mrpl1, Mrpl2, Mrpl23, Mrpl39, Mrpl44, Mrpl51, Mrpl57, Mrps16, Mrps17, Mrps18a, Mrps2, Mrps26, Mrps33, Mrps28, Mrps6, Ms4a19, Mtdh, Mtf2, Mthfd1l, Mthfd2l, Mthfsd, Mtif2, Mtln, Mtmr1, Mtmr12,
Mtres1, Mtus1, Mtus2, Mutyh, Mxd3, Mxi1, Mybl1, Mybl2, Myh11, Myl12b, Myrf, Naa15, Naa16, Naa20, Naa60, Nabp1, Nabp2, Nacc1, Nadk2, Nae1, Narf, Nars1, Nat8f1, Nat8f4, Naxd,
Nbea, Nbn, Ncam1, Ncbp3, Ncdn, Nckipsd, Ncoa2, Ncoa4, Ncoa7, Ncstn, Ndrg3, Ndufab1, Ndufaf4, Ndufaf6, Ndufaf8, Ndufb10, Ndufb7, Ndufc1, Ndufs2, Ndufv1, Necab2, Necap2, Nectin3, Nek1, Nek3,
Nek9, Nelfe, Nemf, Nemp2, Neu1, Nrf1, Nfe2l2, Nfkbib, Nfkbie, Nfs1, Nfyb, Nherf1, Nhlrc1, Nhlrc3, Nifk, Nipal4, Nipsnap2, Nkd2, Nktr, Nkx3-1, Nle1, Nlk, Nme1, Nmt1, Nmt2,
Nnt, Noa1, Nob1, Noc3l, Nol11, Nol7, Nol9, Nomo1, Notum, Noxo1, Npc2, Npdc1, Nppc, Nprl3, Nptn, Nptx2, Npy4r, Nqo2, Nr1d2, Nr2c1, Nr2e1, Nras, Nrep, Nsg2, Nsmce1,
Nt5c3b, Ntaq1, Nucleolin, Nudt12, Nudt17, Nudt18, Nup214, Nup35, Nup37, Nup98, Nxf1, Nxph3, Oard1, Ocrl, Ola1, Olfml2b, Olfml3, Optc, Orc5, Os9, Osbp2, Osbpl11, Osbpl6, Osbpl9, Oser1,
Osgepl1, Osgin2, Otub1, Otud3, Otud7b, Oxa1l, Oxct1, Oxnad1, P2ry14, P4ha1, Pafah1b2, Paip2, Paip2b, Pak4, Pak6, Palm, Pam, Pard3, Park7, Parpbp, Patj, Pcbd2, Pcdh19, Pcdh8, Pcdhgb6,
Pcdhgc3, Pced1a, Pcif1, Pcnt, Pcnx1, Pcolce2, Pcp4, Pcsk7, Pcyox1l, Pdcd5, Pdcd6ip, Pde10a, Pdha1, Pdia3, Pdk1, Pdpk1, Pdrg1, Pdss1, Pdss2, Pdzd9, Pebp1, Pecr, Peg10, Peli1, Pelp1,
Pex11g, Pex14, Pfas, Pfdn5, Pgam5, Pigf, Pgghg, Pgrmc1, Pgs1, Phc2, Phf12, Phf13, Phf23, Phf6, Phf8, Phip, Phlpp1, Phtf2, Picalm, Pid1, Pigc, Pigg, Pigw, Pigyl, Pih1d1,
Pik3c2b, Pik3r5, Pikfyve, Pink1, Pir, Pitx2, Pkm, Pkn2, Plagl1, Plek2, Plekha1, Plekha2, Plekha3, Plekhg1, Plekhh2, Plekhj1, Plpp1, Plpp5, Plpp6, Plxna2, Plxna4, Pmepa1, Pmf1, Pmpcb, Pms2,
Pnisr, Pnn, Pnpla2, Pofut1, Poglut1, Poldip2, Poldip3, Polm, Polq, Polr1d, Polr1f, Polr1has, Polr2c, Polr2j, Polr2m, Polr3a, Polr3e, Polr3g, Pomgnt2, Pomk, Pomt1, Pon2, Pou2af3, Ppa2, Ppara,
Ppib, Ppip5k2, Ppm1d, Ppm1f, Ppme1, Ppp1r12b, Ppp1r7, Ppp2cb, Ppp2r3a, Ppp2r5b, Ppp3cc, Ppp4r1l-ps, Ppp4r3a, Ppp6r1, Ppt1, Ppwd1, Prcp, Prdm1, Prdx3, Prkag3, Prkcq, Prkx, Prmt2, Prmt3, Prmt7,
Prokr1, Proser2, Prpf18, Prpf40b, Prpsap1, Prr14l, Prr3, Prrc1, Prrg4, Prss41, Prss48, Prss50, Psd2, Psma3, Psma6, Psmb5, Psmc5, Psmd14, Psmd7, Psme1, Psmg2, Pspc1, Pstk, Ptbp2, Ptdss1,
Ptpdc1, Ptpn23, Ptpn6, Ptpn7, Ptpn9, Ptpre, Ptpru, Ptprv, Pusl1, Pwwp2a, Pwwp3a, Pxylp1, Qki, Qsox1, R3hcc1, R3hcc1l, Rab10os, Rab11fip3, Rab12, Rab21, Rab29, Rab2a, Rab2b, Rab32, Rab42,
Racgap1, Rad21, Rad23a, Rad23b, Rad51d, Rad54l2, Rad9b, Raet1a, Raf1, Rai1, Ralgapa1, Ramacl, Ranbp9, Rap1b, Rap2b, Rapgef1, Rara, Rars1, Rasa2, Rasd2, Rasgef1b, Rasgef1c, Rasl11a, Rasl2-9, Raver1,
Rbbp4, Rbl1, Rbm12, Rbm19, Rbm34, Rbm3os, Rbm45, Rbm48, Rbm5, Rbms1, Rbmxl2, Rcan3, Rcbtb1, Rcc1, Rcc1l, Rcc2, Rdh10, Rdh14, Retreg1, Retreg2, Rex1bd, Rfc2, Rfc3, Rfk, Rflnb,
Rfwd3, Rgcc, Rgs2, Rgs6, Rgs9, Rhbdd2, Rhob, Rhot1, Rhov, Rhpn2, Rint1, Rit1, Rnf13, Rnf135, Rnf14, Rnf141, Rnf149, Rnf169, Rnf215, Rnf216, Rnf44, Rnf6, Rnft1, Rnpc3, Rnpepl1,
Romo1, Ropn1l, Ror1, Rpap1, Rpf1, Rpf2, Rpgr, Rph3a, Rpia, Rpl10a, Rpl11, Rpl22, Rpl26, Rpl27, Rpl28, Rpl35, Rpl36, Rpl38, Rpl5, Rpl9, Rpn1, Rpp14, Rprd1a, Rprd2, Rprm,
Rps15, Rps17, Rps19bp1, Rps24, Rps3a1, Rps4l, Rps6, Rpusd4, Rrp1, Rrp15, Rrs1, Rsf1, Rspry1, Rtca, Rtcb, Rtel1, Rtn2, Rubcnl, Rufy2, Rundc1, Runx1t1, Rusc2, Rwdd1, Rwdd2b, Rwdd3,
Ryr2, Saal1, Sav1, Sbf2, Sbk1, Sbno1, Sbno2, Scaf8, Scamp1, Scap, Scaper, Scarb1, Scfd1, Scg2, Scmh1, Scn8a, Scpep1, Scrib, Scrn2, Sdad1, Sdc1, Sdha, Sec24b, Selenoi, Selenom,
Selenot, Sema3c, Sema3f, Sema3g, Sephs2, Sepsecs, Septin8, Serhl, Serinc3, Sesn3, Setd1a, Sez6l, Sfxn3, Sfxn5, Sgce, Sgms1os1, Sgsm1, Sh3bgrl2, Sh3bp1, Sh3bp5, Sh3gl1, Sh3kbp1, Sh3rf1, Shb, Shcbp1l,
Shd, Shisa2, Shld2, Shprh, Sin3b, Sir2l1, Sirt1, Ska3, Skic8, Slain2, Slbp, Slc13a2, Slc16a1, Slc16a12, Slc16a2, Slc18a3, Slc19a1, Slc22a4, Slc25a11, Gda, Slc25a26, Slc25a35, Slc25a37, Slc25a38, Slc25a44,
Slc25a46, Slc26a2, Slc26a6, Slc29a3, Slc2a4, Slc30a1, Slc33a1, Slc33a2, Slc35d2, Slc35e4, Slc35f1, Slc35f5, Slc36a1, Slc39a7, Slc39a8, Slc3a2, Slc44a2, Slc44a3, Slc46a3, Slc48a1, Slc4a8, Slc50a1, Slc5a3, Slc7a14, Slc7a1,
Slc7a6, Slc7a6os, Slc9a1, Slc9a8, Slf2, Slx1b, Slx9, Smad4, Smad7, Smap2, Smarcc2, Smc2os, Smc3, Smc5, Smg8, Smim12, Smim30, Smndc1, Smyd3, Snap25, Snapin, Snhg11, Snhg17, Snhg7, Snn,
Snrnp70, Snrpd1, Sntb2, Snx1, Snx16, Snx33, Snx7, Sorcs2, Sos1, Sowaha, Sox8, Sp4, Spag4, Spart, Spata13, Spata2, Spata24, Spcs2, Spg11, Spice1, Spink10, Spock1, Spred2, Spsb3, Sra1,
Add1, Srek1ip1, Srp72, Srp9, Srsf6, Ssbp1, Ssh2, Ssna1, Ssr1, Ssr2, St3gal1, St3gal5, St6gal2, St6galnac2, St6galnac3, St6galnac5, St7l, St8sia1, Stag1, Stag3, Stard3nl, Stat1, Stau2, Steap1, Steap4,
Stk40, Stmp1, Stn1, Stoml1, Stoml2, Stt3b, Stx3, Stxbp1, STXBP3A, Sub1, Suco, Sugp1, Sulf2, Sult2b1, Sumo2, Surf6, Susd6, Syn3, Syne1, Syngr1, Synm, Synpr, Sypl2, Syt7, Szrd1,
Tab1, Tab3, Tada2b, Taf12, Taf1c, Taf1d, Taf5, Taf9, Tafa3, Tamm41, Tanc1, Tap1, Tap2, Tbc1d16, Tbc1d2, Tbc1d5, Tbc1d7, Tbc1d9, Tbc1d9b, Tbcc, Tbpl1, Tbrg4, Tbx3, Tbx3os2, Tcam1,
Tcea1, Tcea2, Tceanc, Tcf4, Tchp, Tcp1, Tdrkh, Tdrp, Tekt5, Tesmin, Tex26, Tex261, Tfcp2l1, Tfeb, Tfrc, Tgfbr1, Tgfbrap1, Tgm2, Thrb, Thumpd1, Thumpd2, Tifa, Timmdc1, Timp2, Tk2,
Tlcd4, Tle3, Tlnrd1, Tm6sf1, Tmbim4, Tmc4, Tmco1, Tmed5, Tmed7, Tmem101, Tmem106c, Tmem115, Tmem129, Tmem132a, Tmem14a, Tmem150a, Tmem158, Tmem165, Tmem168, Tmem169, Tmem184b, Tmem191, Tmem198, Tmem200a, Tmem200b,
Tmem222, Tmem223, Tmem242, Tmem267, Tmem44, Tmem45a, Tmem45b, Tmem67, Tmem68, Tmem82, Tmem87b, Tmem94, Tmod1, Tmtc2, Tmub2, Tnfaip3, Tnfrsf21, Tns3, Tob1, Tollip, Tomm22, Tomm40l, Tor1a, Tpcn1, Tpd52l1,
Tpd52l2, Tpgs1, Tph2, Tppp3, Tprkb, Tpst2, Tra2a, Tradd, Traf4, Traf6, Trap1, Trappc5, Trappc6a, Trim14, Trim24, Triqk, Trir, Trmt10c, Trmt1l, Trmt6, Trp53i13, Trpc4ap, Trps1, Trrap, Tsen15,
Tsen54, Tsfm, Tsga10, Tsks, Tspan1, Tspan2os, Tspyl2, Tspyl3, Tstd3, Ttc17, Ttc21a, Ttc39c, Ttc5, Ttc7b, Ttf2, Ttll4, Ttll6, Ttpal, Ttyh1, Tusc3, Txndc15, Txnip, Txnl4a, Tysnd1, U2surp,
Uap1l1, Ubac2, Ubald1, Ubap2l, Ubc, Ube2a, Ube2i, Ube2k, Ube2z, Ube3d, Ubfd1, Ubl3, Ubn1, Ubqln4, Ubr4, Ubr7, Uggt1, Uimc1, Ulk3, Umps, Unc13a, Unc5b, Upb1, Upf3a, Uqcc2,
Uqcc5, Uqcrb, Uqcrc1, Uqcrc2, Urb1, Urgcp, Uros, Usp10, Usp2, Usp28, Usp3, Usp42, Utp14b, Utp18, Utp25, Utp6, Vamp8, Vasp, Vcl, Vcpkmt, Vgf, Vim, Vma12, Vopp1, Vps18,
Vps33a, Vps36, Vps37a, Vps37c, Vps37d, Vps4a, Blm, Vps8, Vsir, Vta1, Wars2, Washc4, Wdfy3, Wdr11, Wdr18, Wdr25, Wdr33, Wdr41, Wdr45b, Wdr70, Wfdc10, Wfs1, Wif1, Wipf1, Wipf2,
Wipi1, Wrap73, Wrn, Wsb1, Wtap, Xkr7, Xrcc5, Xtbd1, Yae1d1, Yap1, Ydjc, Ylpm1, Ythdf1, Ythdf2, Zbtb1, Zbtb24, Zbtb25, Zbtb33, Zbtb47, Zc3h10, Zc3h4, Zc3h6, Zc3h7a, Zc3h8, Zcchc4,
Zcwpw1, Zdhhc17, Zfc3h1, Zfhx2, Zfp14, Zfp143, Zfp2, Zfp207, Zfp212, Zfp219, Zfp266, Zfp280b, Zfp282, Zfp319, Zfp341, Zfp346, Zfp389, Zfp398, Zfp41, Zfp451, Zfp518a, Zfp524, Zfp560, Zfp593, Zfp598,
Zfp60, Zfp638, Zfp644, Zfp696, Zfp746, Zfp783, Zfp786, Zfp799, Zfp82, Zfp868, Zfp90, Zfpm1, Zfyve26, Zkscan8, Zmat3, Zmiz1, Znfx1, Znhit2, Zswim5, Zswim6, Zup1, Zyg11b, Zyx, Zzz3
